Relations of Homo sapiens AIFM2 in curated interaction databases, through Pathway Commons

AIFM2 interacts with C2CD5 (BioGRID) [PMID 33961781]; CDR2 (BioGRID) [PMID 33961781]; CNPY4 (IntAct/BioGRID) [PMID 32296183]; DHRS4 (BioGRID) [PMID 33961781]; ECHDC1 (BioGRID) [PMID 33961781]; FBXO32 (BioGRID) [PMID 33462405]; HNRNPH1 (BioGRID) [PMID 26760575]; HSD17B11 (BioGRID) [PMID 34079125]; INS (BioGRID) [PMID 32457219]; IQUB (BioGRID) [PMID 33961781]; MYC (IntAct) [PMID 21150319]; NDUFA4 (BioGRID) [PMID 27499296]; NMT2 (BioGRID) [PMID 33961781]; PLXNB2 (BioGRID) [PMID 36423520]; PPP2CA (BioGRID) [PMID 33961781]; PPP2R2D (BioGRID) [PMID 33961781]; PRKACA (BioGRID) [PMID 33957083]; PRKN (BioGRID) [PMID 35256949]; SESTD1 (BioGRID) [PMID 33961781]; SPECC1L (BioGRID) [PMID 33961781]; TP53 (BioGRID) [PMID 23443559]; TRIM54 (IntAct/BioGRID) [PMID 32296183]; TRIM67 (BioGRID) [PMID 36215168]; TRIM69 (IntAct/BioGRID) [PMID 32296183, 36423520]; USE1 (IntAct) [PMID 19369418].
AIFM2 interacts with ZRANB1 (BioGRID) [PMID 35944360].